ZNF419 (zinc finger protein 419)
Homo sapiens, ChEA3 tissue library, breast

Content: genes co-expressed with the factor in samples of this tissue

Co-expressed genes (300):
ZNF891 ZNF383 LRRC74B RPS6KA5 RPAIN C5AR2 CA5A RP11-111M22.2 ZNF793 C2orf92 MTO1 DNAL1 ONECUT3 P2RX5-TAX1BP3 MCF2L2 SAG PPP5D1P MORN3 YIPF4 THAP6 IZUMO1 DRAXIN ZNF766 LRRC57 CHST12
ZNF674 SLC35E3 AP4S1 GPR82 ZNF493 TOGARAM2 ZNF566 AP1M1 ZNF665 RPLP0P2 CRYBB2P1 RP1-296G17.3 ZNF225 TMEM192 RP11-307A17.2 MAS1 TMEM236 GTF2IRD2 GALR1 ZKSCAN3 ZNF154 FAM227A TCAF2 ZNF549 ZNF445
CYB5R5 ZNF506 RAD51D SLC4A5 AC156455.2 ZNF773 GMEB1 LYRM7 SCN3B RP11-44F14.1 EFCAB11 CCDC30 CRPPA NPAP1 CHST6 C2orf81 ZNF562 HINFP KLRD1 UNC13C KCTD19 OLA1P3 SLC25A16 ACBD7 ZNF850
ZNF397 CFAP92 ABRAXAS1 TCF23 ZNF519 ZNF554 ZC3H8 ZNF829 ZNF605 AGBL1 MYLK3 WDR31 TCEANC2 SCAI ZNF8 NOS1 PSPN HYKK ASPA RP11-455G16.1 HYPK HELB ALG11 FAM153B CERS5
ZNF396 ZNF385C SLC25A34 MPLKIP ZNF774 FBXO48 GEMIN6 TRMT9B PPIAL4G ZNF765 GSTO2 ZNF430 NMNAT1 ZNF556 TMEM266 PAAF1 DCDC1 IDO2 SCAND2P TYW5 SEC14L6 HNRNPA1P54 GABPB2 GATAD1 ACOT11
CHRNA7 SLC24A4 SLC7A14 OPRM1 RP11-169L17.3 ZFP14 NPFFR1 CDH7 ZNF283 METTL2B C3orf62 DNAI4 SIRT5 FGF13 ADAM3A PATE4 LRRC2 ZNF713 CSPG4P12 TMEM116 LRP2BP DACT3 AC073065.3 PCDHA4 SSTR2
ASB3 CCDC125 OR7D2 AICDA FAAP24 SMIM31 CCDC122 DNAAF1 ORAI2 ATXN3 OR7E94P RNF125 PLCXD1 ZNF726 ZNF347 HTN1 NANOG RP11-484L7.2 CORIN ATP10B ZNF285 ABHD18 LINC02210 RPS27L CFAP221
ODF2L C4orf36 UQCRHL DNAAF4 NKAP ATP6AP1L SLC26A8 INO80C LRIG2 CYP3A5 WTIP PSMD9 KIR3DX1 CACNB4 ZNF667 DAPK2 RP11-2I17.1 ASB18 EYS LRTOMT PKD1L2 CATSPER2 ZNF844 AC008132.13 AC007040.11
GSG1 CATSPERG ZBTB8B XKR9 ZNF835 BNIP3P28 MAPKAPK5 NIBAN3 RP5-1000K24.2 HEMK1 SLC9A4 PKNOX1 MEIOC SLC6A20 RILPL1 KIF6 RP11-617J18.1 AGO3 DMAC2L PCBD2 TVP23C ATP6V0D2 AC109486.1 AC016712.1 CFAP69
RP11-15G8.1 FAM221A WHAMM KCNA7 ZBTB8A ZNF611 RILPL2 ZNF440 HERC2P8 SCLY C17orf75 ATP1A4 DDX25 CTD-2521M24.4 C4BPB DHODH ZNF264 SLFN12L CDKL5 ZNF619 CA14 POLR1HASP CNR2 INTU CCNB3P1
SCRG1 RP11-74M13.4 KLHL33 ZNF500 ST8SIA5 CASP10 KCNG4 BCAS4 SLC27A5 ZNF791 PCDHB1 GRAMD4P3 ZBTB25 ZNF321P SPEF2 HLA-DQA1 SPATA6L HERC2P5 MRLN TMEM212 IFT38 WDPCP SULT1B1 ATP6V0A2 RP11-153M7.3
PIGP YAF2 CCDC127 L2HGDH MMACHC ARL10 ABHD1 DUSP28 SEPTIN7P2 ZNF716 ZNF329 TBC1D32 SLC16A10 CYB5R4 CLN5 BORCS8 RP11-10O17.1 INPP5B CROCCP3 XKR5 CA5B KCNJ14 ALG14 FRA10AC1 CACNG8
